Human gammaherpesvirus 8 ORF69
Homo sapiens, Enrichr library Virus-Host PPI P-HIPSTer 2020

Set type: human proteins that interact, or are predicted to interact, with a virus or viral protein
Resource: http://phipster.org/

Genes (24):
- B2M (beta-2-microglobulin)
- BAG3 (BAG cochaperone 3)
- CDK2 (cyclin dependent kinase 2)
- ELAVL1 (ELAV like RNA binding protein 1)
- FN1 (fibronectin 1)
- GRB2 (growth factor receptor bound protein 2)
- LILRB1 (leukocyte immunoglobulin like receptor B1)
- PFAS (phosphoribosylformylglycinamidine synthase)
- RB1 (RB transcriptional corepressor 1)
- RBL1 (RB transcriptional corepressor like 1)
- RBL2 (RB transcriptional corepressor like 2)
- SFN (stratifin)
- SQSTM1 (sequestosome 1)
- SRC (SRC proto-oncogene, non-receptor tyrosine kinase)
- STAT1 (signal transducer and activator of transcription 1)
- STAT3 (signal transducer and activator of transcription 3)
- SUMO1 (small ubiquitin like modifier 1)
- SUMO2 (small ubiquitin like modifier 2)
- YWHAB (tyrosine 3-monooxygenase/tryptophan 5-monooxygenase activation protein beta)
- YWHAE (tyrosine 3-monooxygenase/tryptophan 5-monooxygenase activation protein epsilon)
- YWHAG (tyrosine 3-monooxygenase/tryptophan 5-monooxygenase activation protein gamma)
- YWHAH (tyrosine 3-monooxygenase/tryptophan 5-monooxygenase activation protein eta)
- YWHAQ (tyrosine 3-monooxygenase/tryptophan 5-monooxygenase activation protein theta)
- YWHAZ (tyrosine 3-monooxygenase/tryptophan 5-monooxygenase activation protein zeta)
